neurodevelopmental disorder with poor growth and behavioral abnormalities
Homo sapiens, GenCC gene-disease validity submissions

Identifier: MONDO:0859377

Genes (1):
- ATP9A (ATPase phospholipid transporting 9A): strong (autosomal recessive, Ambry Genetics); strong (autosomal recessive, Labcorp Genetics (formerly Invitae)) PMID:34379057 PMID:34764295; moderate (autosomal recessive, G2P) PMID:34379057 PMID:34764295; strong (autosomal recessive, PanelApp Australia) PMID:34379057 PMID:34764295
